microRNA set: hsa04940 Type I diabetes mellitus
Species: Homo sapiens
Database: miEAA, miRWalk Pathways mature

microRNAs (39):
hsa-let-7e-5p, hsa-miR-1-3p, hsa-miR-106a-5p, hsa-miR-122-5p, hsa-miR-124-3p, hsa-miR-125b-5p, hsa-miR-146a-5p, hsa-miR-148a-3p, hsa-miR-148b-3p, hsa-miR-152-3p, hsa-miR-15a-5p, hsa-miR-15b-5p, hsa-miR-16-5p, hsa-miR-17-5p, hsa-miR-181c-5p, hsa-miR-183-5p, hsa-miR-18a-3p, hsa-miR-191-5p, hsa-miR-197-3p, hsa-miR-19a-3p, hsa-miR-203a-3p, hsa-miR-204-5p, hsa-miR-21-5p, hsa-miR-214-3p, hsa-miR-26b-5p,
hsa-miR-296-3p, hsa-miR-29b-3p, hsa-miR-324-5p, hsa-miR-331-3p, hsa-miR-335-5p, hsa-miR-409-3p, hsa-miR-423-3p, hsa-miR-484, hsa-miR-504-5p, hsa-miR-615-3p, hsa-miR-744-5p, hsa-miR-9-5p, hsa-miR-92a-3p, hsa-miR-98-5p
